Organism: Homo sapiens
Source: Harmonizome dataset COSMIC Cell Line Gene Mutation Profiles
Set type: cell line
Association: gene-cell line associations by mutation of gene in cell line
Measurement: gene mutation by data aggregation

Genes (362):
ABCC1, ABCC11, ACAA2, ACAP3, ACSF3, ACTG1, ACTN2, ADAM2, ADAMTS12, AFAP1L2, AGPAT3, AHNAK2, ALPK1, ALPL, AMBRA1, ANKFY1, ANKRD30B, ANKRD36, AP1M1, ARAF, ARHGAP42, ARHGEF37, ARID3A, ASIC5, ASXL2,
ATP13A3, ATP6V0A2, ATP7B, B4GALT5, BAZ2B, BCAR1, BRAF, BSG, BTBD1, BTBD16, C2CD5, CACNA1B, CALM2, CAPN11, CAPN15, CCDC110, CCDC14, CCDC146, CCDC160, CCDC62, CCDC80, CCHCR1, CCPG1, CD68, CDK10,
CDK11A, CDK11B, CDR2, CES3, CFAP251, CHD6, CHD9, CHRNG, CKMT1B, CLCN5, CLIP1, CLVS1, CNST, CNTLN, CNTNAP3B, COL2A1, COL3A1, COL5A2, COL6A6, CPSF1, CSPG4, CTCFL, CTH, CXXC4, DAPK2,
DCDC1, DDX11, DENND4C, DIDO1, DKK3, DMBT1, DNAH1, DNAH14, DNAJC13, DNAJC19, DPPA4, DSC3, DUSP7, DYM, E4F1, EML3, ENDOU, EPHB2, EPHB6, EPS8, EPS8L1, ERCC5, EXOSC7, F7, FADS2,
FAM234B, FAM47A, FANCM, FASTKD1, FBXO36, FBXO38, FCGBP, FERMT1, FHL1, FMO4, FOXI2, FRZB, FYRD1, GET4, GJB5, GLG1, GNB3, GOLGA4, GOLGB1, GPN1, GPR146, GPR26, GSR, HARBI1, HAUS1,
HDC, HEATR5A, HSP90AA1, HTR2B, IAH1, IGSF10, IL12RB1, INTS5, IRAG1, IRF4, ITGA1, ITGAV, ITGB5, ITSN2, JOSD1, JRKL, KAZALD1, KCNA3, KIAA0753, KIAA1671, KIF21A, KIF4A, KLHL7, KLK3, KMT2A,
KMT2C, KMT2D, KNL1, KNTC1, KRT73, LAMA1, LAMC2, LCT, LILRB5, LIMS2, LONP1, LOXL4, LPXN, LRPPRC, LRRC15, LRRC17, LRRC4C, MAF, MAGEA6, MAGEB16, MAL, MAP6, MAP7D3, MARCHF8, MBD2,
MCAT, MCOLN3, MEAK7, MET, METTL4, MIB1, MKI67, MKKS, MMP12, MOGAT1, MRPL41, MRPL52, MRPS30, MSLNL, MSRB2, MT4, MTCH2, MTRR, MUC12, MUC17, MUC2, MUC21, MUC4, MUC5AC, MUC5B,
MXRA8, MYH11, MYH3, MYH6, MYO16, MYRIP, NAGK, NCK1, NEDD9, NEFH, NF2, NFIX, NFRKB, NOLC1, NOX4, NPC1L1, NPHP3, NSUN4, NSUN5, NUP42, OBSCN, OBSL1, OR10H4, OR4F6, OR6X1,
OR8H2, OSBPL2, PACSIN1, PAK6, PALM2AKAP2, PATJ, PCDH15, PCDHA1, PDE4D, PDPR, PFDN4, PHC1, PHLPP1, PIGZ, PITRM1, PKHD1L1, PLAAT4, PLCB3, PLEKHA7, POT1, POU3F1, PPIG, PPL, PPP1R12C, PRAMEF1,
PRF1, PRKAR2A, PRMT8, PRRC1, PRRC2C, PRRG1, PSMA7, PTGS1, PTPRZ1, PTX4, RANBP2, RAPGEF5, RASAL3, RASGRF2, RASGRP1, RBSN, RETSAT, RHEB, RIOK2, RIT2, RPS16, RRBP1, RSPH4A, RUBCN, RYK,
RYR1, SCAMP2, SCEL, SCN4A, SCUBE1, SEC22A, SEMA6D, SH2D3C, SHISAL1, SLAIN1, SLC11A1, SLC38A12, SLC40A1, SLC4A1, SLC6A14, SLIT1, SMARCA5, SMC6, SNX8, SOBP, SPAG1, SPATA1, SPATA7, STAB2, STARD3,
STIM2, SUSD4, SYTL4, TAF1D, TBCE, TECTA, TEP1, TIAM1, TLR8, TMC5, TMEM214, TMEM88, TMEM94, TNK2, TRDN, TRIM49, TRIP11, TRPM1, TRPV1, TSHZ1, TSPAN12, TTC21B, TTF1, TTN, TUBA3C,
TUBA3E, UBL7, UGT1A9, URGCP, USP34, USP42, VPS13B, VPS13C, VSTM4, VWA3B, VWA8, WDR20, WDR62, WDR74, WFS1, WNT3A, XKR3, XYLT2, YARS2, ZC3H4, ZDHHC18, ZFHX4, ZFP90, ZFYVE9, ZMAT1,
ZMIZ1, ZNF175, ZNF234, ZNF341, ZNF365, ZNF416, ZNF620, ZNF667, ZNF721, ZNF781, ZNF786, ZNF841

Gene set: NMC-G1
